# organic acid:sodium symporter activity

Organism: Bos taurus
Source: Gene Ontology annotations
Aspect: molecular function
Evidence codes: IBA biological aspect of ancestor; IEA electronic annotation

Enables the transfer of a solute or solutes from one side of a membrane to the other according to the reaction: organic acid(out) + Na+(out) = organic acid(in) + Na+(in).

Genes annotated directly (3):
- SLC5A12 (solute carrier family 5 member 12): enables, IBA
- SLC5A5 (solute carrier family 5 member 5): enables, IBA
- SLC13A5 (solute carrier family 13 member 5): enables, IEA

Further genes annotated to more specific terms (23):
- SLC10A6 (solute carrier family 10 member 6)
- SLC5A6 (solute carrier family 5 member 6)
- SLC6A1 (solute carrier family 6 member 1)
- SLC1A7 (solute carrier family 1 member 7)
- SLC6A12 (solute carrier family 6 member 12)
- SLC6A5 (solute carrier family 6 member 5)
- SLC6A6 (solute carrier family 6 member 6)
- SLC10A3 (solute carrier family 10 member 3)
- SLC1A1 (solute carrier family 1 member 1)
- SLC38A2 (solute carrier family 38 member 2)
- SLC6A20 (solute carrier family 6 member 20)
- SLC38A7 (solute carrier family 38 member 7)
- SLC6A13 (solute carrier family 6 member 13)
- SLC6A8 (solute carrier family 6 member 8)
- SLC10A2 (solute carrier family 10 member 2)
- SLC6A17 (solute carrier family 6 member 17)
- SLC1A3 (solute carrier family 1 member 3)
- LOC540841 (solute carrier family 10 (sodium/bile acid cotransporter), member 6)
- SLC6A9 (solute carrier family 6 member 9)
- SLC23A2 (solute carrier family 23 member 2)
- SLC6A15 (solute carrier family 6 member 15)
- SLC6A11 (solute carrier family 6 member 11)
- SLC13A2 (solute carrier family 13 member 2)

Identifier: GO:0005343
Parent terms: is a solute:sodium symporter activity
Child terms with annotated genes: proline:sodium symporter activity (4); gamma-aminobutyric acid:sodium:chloride symporter activity (6); taurine:sodium symporter activity (2); bile acid:sodium symporter activity (4); L-ascorbate:sodium symporter activity (1); glycine:sodium symporter activity (4); alanine:sodium symporter activity (4); branched-chain amino acid:sodium symporter activity (1); sodium:dicarboxylate symporter activity (5); monocarboxylate:sodium symporter activity (3)
